# positive regulation of filamentous growth of a population of unicellular organisms in response to chemical stimulus

Organism: Candida albicans SC5314
Source: Gene Ontology annotations
Aspect: biological process
Evidence codes: IMP mutant phenotype

Any process that activates or increases the frequency, rate or extent of filamentous growth of a population of unicellular organisms in response to chemical stimulus.

Genes annotated directly (16):
- ACE2 (DNA-binding transcription factor): acts upstream of or within, IMP PMID:16998073
- CPH2 (Cph2p): acts upstream of or within, IMP PMID:22365851
- CYR1 (adenylate cyclase): acts upstream of or within, IMP PMID:16856944
- EFG1 (KilA-N domain-containing central transcriptional regulator EFG1): acts upstream of or within, IMP PMID:11290709; IMP PMID:18547332
- FLO8 (Flo8p): acts upstream of or within, IMP PMID:22621896
- GCN2 (serine/threonine-protein kinase): acts upstream of or within, IMP PMID:22406769
- GPR1 (Gpr1p): acts upstream of or within, IMP PMID:15667329
- HMS1 (Hms1p): acts upstream of or within, IMP PMID:22365851
- MDS3 (Mds3p): acts upstream of or within, IMP PMID:20457806
- NDT80 (transcription factor): acts upstream of or within, IMP PMID:20097739
- NGS1 (Ngs1p): acts upstream of or within, IMP PMID:29485686
- RAD53 (serine/threonine/tyrosine protein kinase): acts upstream of or within, IMP PMID:17182857
- RAS1 (Ras family GTPase): acts upstream of or within, IMP PMID:20457806; IMP PMID:21908593
- RIM101 (alkaline-responsive transcriptional regulator): acts upstream of or within, IMP PMID:20457806
- SIT4 (type 2A-related serine/threonine-protein phosphatase): acts upstream of or within, IMP PMID:20457806
- STP2 (Stp2p): acts upstream of or within, IMP PMID:22365851

Identifier: GO:1900439
Synonyms: up regulation of filamentous growth of a population of unicellular organisms in response to chemical stimulus; up-regulation of filamentous growth of a population of unicellular organisms in response to chemical stimulus; upregulation of filamentous growth of a population of unicellular organisms in response to chemical stimulus
Parent terms: is a positive regulation of response to stimulus; is a positive regulation of filamentous growth of a population of unicellular organisms; is a regulation of filamentous growth of a population of unicellular organisms in response to chemical stimulus
Regulates: positively regulates filamentous growth of a population of unicellular organisms in response to chemical stimulus
